Organism: Homo sapiens
Source: Harmonizome dataset GO Molecular Function Annotations 2025
Set type: molecular function
Association: gene-molecular function associations from curated gene annotations
Measurement: association by literature curation

Genes (285):
CDPF1, HSPA1B, KDM4A, NPLOC4, ACVR1B, AUP1, AICDA, LTBR, EGFR, RELA, SPOPL, STUB1, TRIM28, TGFBR1, ATP6V0C, CCDC50, GABARAPL2, SUMO4, ACTG1, SLC25A5, TNFRSF14, IKBKE, CCT2, PINK1, SMAD2,
USP2, NLK, MAP1LC3B, PROC, DTX1, UBE2J2, DBT, POLR1B, USP13, UBE2A, PSMD1, PSMA3, BLZF1, AXIN1, KCNH2, UBE2G1, CLU, HSPA9, TANK, TRIM37, EGR2, CUL1, JAK1, BAG1, CCNB1,
HSPA1A, UBE2T, LAPTM5, RBX1, CUL3, MFN2, NFKBIA, JKAMP, CTNNB1, DTX3L, XRCC5, CKB, GABARAPL1, APBB1, HDAC6, ELOB, PA2G4, STAM, MAP1LC3C, FBXW7, YOD1, FAF1, TUBB, FOXO1, ABCB1,
PTPRN, PTPN22, ISG15, CD40, HSP90AB1, ANKRA2, FANCL, CASC3, BAG6, DERL1, UBOX5, ATXN3, ABI2, TXNIP, RAD18, DNAJB2, MOAP1, ITCH, STAT1, XBP1, RNF40, GPR37, LOC102724560, PCBP2, SLC67A1,
HLTF, STAT2, PATZ1, SCAMP3, UBXN1, UBA52, PRR5L, RPS27A, FZD4, PPARGC1A, ARRB1, HM13, TRIB3, NKD2, BAG5, RB1, WASHC1, CUL4A, WRAP53, CASP8, AXIN2, UBC, PARP9, DNAJA1, SMAD3,
BAG4, UBE2J1, SPART, TRIB2, ERLIN2, PRKCA, CAMLG, PRKN, CDK5RAP3, TRAF5, SUMO1, TCP1, FATE1, PER1, SHPRH, LRPPRC, OTUB1, RNF20, DAZAP2, UBE2B, TRIP4, CDKN1B, FAF2, UBE2C, CHEK2,
ARRB2, HGS, TMBIM6, MUL1, RIGI, POU5F1, SYT12, RNF34, UCHL1, RALA, TNFRSF1B, NDUFS2, ERBB3, SLF1, FAU, FZD8, FZD6, UQCRC1, TP53, MC1R, TRAF3, TRIOBP, TRAF4, CUL4B, PRKACB,
PRKAR2A, RIPK1, SMG5, BECN1, TRIB1, RPL23, SPOP, UBXN7, PRDX5, ASB4, DAXX, RPL11, MAP1LC3A, FZD5, PRKAR2B, HSPD1, MAGEA2, HSPA8, WFS1, TSG101, MC4R, HSPA1L, GGN, UBE2W, UBE2K,
SMC6, RFFL, DIO2, ZNF675, MAGEC2, USP25, RNF31, NFE2L2, SCN5A, PIAS4, HERC2, BCL10, GNPDA1, HSP90AA1, SQSTM1, RTN4, DNM1L, TNK2, JUN, DDRGK1, TPI1, ARIH1, RNF8, RALB, CUL5,
SKI, SMAD7, PYHIN1, PRR7, BRCA1, SMAD6, TRAF1, CALR, YWHAZ, AMBRA1, TUBA1B, VCL, EIF4E2, NGFR, NEK6, MFHAS1, UBB, IKBKG, CUL2, SUMO2, NEDD8, POLR2A, DET1, SMAD1, MDM2,
SMAD5, LAPTM4B, HAPSTR1, UBE2L3, HIF1A, LIMK1, FHIT, H2BC9, PRKAR1A, GSK3B, CXCR4, PML, RRAGA, SNX9, RPL5, TNS1-AS1, PACRG, UBE2N, BCL2, MPG, HSPBP1, MAP1LC3B2, CASP10, VCP, ARRDC1,
SNCAIP, GLMN, GABARAP, YWHAE, FBXO7, RHOBTB3, HSPA5, SLF2, RNF186, NAE1

Set: ubiquitin-like protein ligase binding
Link: http://amigo.geneontology.org/amigo/term/GO:0044389
